GO term: nucleobase transport
Species: Macaca mulatta
Database: Gene Ontology annotations
Description: The directed movement of a nucleobase, any nitrogenous base that is a constituent of a nucleoside, nucleotide, or nucleic acid, into, out of or within a cell, or between cells, by means of some agent such as a transporter or pore.
Identifier: GO:0015851
Synonyms: nucleobase transmembrane transport
Parent terms: is a nitrogen compound transport
Child terms with annotated genes: purine nucleobase transport (7); pyrimidine nucleobase transport (4)
Aspect: biological process
Evidence codes: IEA electronic annotation

Genes annotated directly (2):
- SLC29A3 (solute carrier family 29 member 3): involved in, IEA
- SLC29A2 (solute carrier family 29 member 2): involved in, IEA

Further genes annotated to more specific terms (5):
- SLC43A3 (solute carrier family 43 member 3)
- SLC28A3 (solute carrier family 28 member 3)
- SLC28A1 (solute carrier family 28 member 1)
- SLC28A2 (solute carrier family 28 member 2)
- SLC23A3 (solute carrier family 23 member 3)
